Organism: Homo sapiens
Source: Enrichr library Rummagene transcription factors
Set type: gene sets mined from supplementary tables of open-access papers
Resource: https://rummagene.com/

Genes (38):
- FANCI (FA complementation group I)
- DUS2 (dihydrouridine synthase 2)
- TBXT (T-box transcription factor T)
- PTPN23 (protein tyrosine phosphatase non-receptor type 23)
- ITSN2 (intersectin 2)
- ANKMY2 (ankyrin repeat and MYND domain containing 2)
- HVCN1 (hydrogen voltage gated channel 1)
- EFNA3 (ephrin A3)
- BOLA2 (bolA family member 2)
- DCAF13 (DDB1 and CUL4 associated factor 13)
- WDR36 (WD repeat domain 36)
- RAB24 (RAB24, member RAS oncogene family)
- PRKAG1 (protein kinase AMP-activated non-catalytic subunit gamma 1)
- PANK4 (pantothenate kinase 4 (inactive))
- ADIPOR2 (adiponectin receptor 2)
- KCTD3 (potassium channel tetramerization domain containing 3)
- IL17C (interleukin 17C)
- PPCS (phosphopantothenoylcysteine synthetase)
- ATP2A2 (ATPase sarcoplasmic/endoplasmic reticulum Ca2+ transporting 2)
- ZNF317 (zinc finger protein 317)
- CHST14 (carbohydrate sulfotransferase 14)
- PTPRC (protein tyrosine phosphatase receptor type C)
- BOLA2B (bolA family member 2B)
- DNAJA3 (DnaJ heat shock protein family (Hsp40) member A3)
- SEPHS2 (selenophosphate synthetase 2)
- PIK3C2A (phosphatidylinositol-4-phosphate 3-kinase catalytic subunit type 2 alpha)
- MORC2 (MORC family CW-type zinc finger 2)
- HECTD3 (HECT domain E3 ubiquitin protein ligase 3)
- LGI4 (leucine rich repeat LGI family member 4)
- UNC13D (unc-13 homolog D)
- COX6C (cytochrome c oxidase subunit 6C)
- FBLN2 (fibulin 2)
- MORN2 (MORN repeat containing 2)
- CCDC152 (coiled-coil domain containing 152)
- PAPOLA (poly(A) polymerase alpha)
- CXCL11 (C-X-C motif chemokine ligand 11)
- HDAC5 (histone deacetylase 5)
- FGD3 (FYVE, RhoGEF and PH domain containing 3)

Set: PMC10243915-uxad037 Suppl Supplementary Table S1B-Table s3b.pdf-70-ZNF747 ZNF747
Study: PMC10243915
